Max
Drosophila melanogaster, TransmiR v3, ChIP-seq

Level 1: binding at a predicted promoter (66):
- dme-bantam
- dme-let-7
- dme-mir-10
- dme-mir-100
- dme-mir-1003
- dme-mir-1005
- dme-mir-1012
- dme-mir-1013
- dme-mir-1015
- dme-mir-11
- dme-mir-125
- dme-mir-13b-2
- dme-mir-14
- dme-mir-190
- dme-mir-2282
- dme-mir-2489
- dme-mir-2493
- dme-mir-2500
- dme-mir-2501
- dme-mir-275
- dme-mir-277
- dme-mir-279
- dme-mir-281-1
- dme-mir-281-2
- dme-mir-282
- dme-mir-2a-1
- dme-mir-2a-2
- dme-mir-2b-1
- dme-mir-2b-2
- dme-mir-305
- dme-mir-307a
- dme-mir-308
- dme-mir-317
- dme-mir-33
- dme-mir-34
- dme-mir-3641
- dme-mir-3645
- dme-mir-375
- dme-mir-4914
- dme-mir-4949
- dme-mir-4953
- dme-mir-4955
- dme-mir-4957
- dme-mir-4958
- dme-mir-4962
- dme-mir-4964
- dme-mir-4967
- dme-mir-4968
- dme-mir-4972
- dme-mir-4978
- dme-mir-4980
- dme-mir-8
- dme-mir-92a
- dme-mir-92b
- dme-mir-9370
- dme-mir-9371
- dme-mir-9372
- dme-mir-9373
- dme-mir-9374
- dme-mir-9379
- dme-mir-9384
- dme-mir-9388
- dme-mir-966
- dme-mir-967
- dme-mir-996
- dme-mir-998
